coiling frequency WBPhenotype:0002298
Caenorhabditis elegans, WormEnrichr library Phenotypes WormBase 2018

Set type: genes associated with a phenotype

Genes (34):
- 21ur-14233 (ncRNA)
- acr-7 (Acetylcholine receptor subunit alpha-type acr-7)
- C02D4.9 (ncRNA)
- cat-2 (Biopterin-dependent aromatic amino acid hydroxylase family profile domain-containing protein;Tyrosine 3-monooxygenase)
- dop-3 (Dopamine receptor 3)
- eat-16 (RGS domain-containing protein;Regulator of G-protein signaling 7)
- egl-10 (Regulator of G-protein signaling egl-10)
- egl-19 (Voltage-dependent L-type calcium channel subunit alpha)
- egl-23 (Potassium channel domain-containing protein)
- egl-28
- egl-30 (Guanine nucleotide-binding protein subunit alpha)
- egl-31
- egl-46 (Transcription factor egl-46)
- egl-47 (putative G-protein coupled receptor egl-47)
- egl-49
- flp-20 (FMRF-Like Peptide)
- flp-28 (FMRF-Like Peptide)
- npr-1 (Neuropeptide receptor npr-1)
- npr-12 (G-protein coupled receptors family 1 profile domain-containing protein)
- npr-3 (Neuropeptide receptor 3)
- ocrl-1 (Rho-GAP domain-containing protein)
- ser-2 (G-protein coupled receptors family 1 profile domain-containing protein;Tyramine receptor Ser-2)
- sma-2 (Dwarfin sma-2;MH2 domain-containing protein)
- sma-3 (Dwarfin sma-3)
- tbh-1 (Tyramine beta-hydroxylase)
- unc-116 (Kinesin heavy chain)
- unc-127
- unc-40 (Netrin receptor unc-40)
- unc-42 (Homeobox protein unc-42)
- unc-7 (Innexin;Innexin unc-7)
- unc-79 (Uncoordinated protein 79)
- unc-8 (Degenerin unc-8)
- unc-86 (Transcription factor unc-86)
- W07E11.1 (glutamate synthase (NADH))
